Organism: Homo sapiens
Source: RegNetwork

Targets (1):
SMURF1

Regulator: PWP1 (PWP1 homolog, endonuclein)
